Organism: Homo sapiens
Source: Enrichr library Tabula Sapiens
Set type: marker genes of a cell type
Resource: https://tabula-sapiens-portal.ds.czbiohub.org/

Genes (100):
ACTG1, AGR2, ATF3, B2M, BTG2, CALM2, CDKN1C, CLCA1, CLDN4, DDX5, DEFA5, EEF1A1, EIF1, ELF3, FCGBP, FOS, FOSB, FTH1, FTL, GAPDH, GHRL, H3-3A, H3-3B, HERPUD1, HES6,
HSP90AA1, HSP90AB1, HSP90B1, HSPA5, IER2, ITLN1, JUN, JUND, KLF6, KRT18, KRT19, KRT8, LGALS4, MDK, MT-ATP6, MT-CO1, MT-CO2, MT-CO3, MT-CYB, MT-ND1, MT-ND2, MT-ND3, MT-ND4, MT-ND5, MUC2,
PHGR1, PTMA, RAB11FIP1, REG3A, REG4, RHOB, RNASE1, RPL11, RPL12, RPL13A, RPL18, RPL19, RPL28, RPL3, RPL30, RPL32, RPL34, RPL35A, RPL36, RPL37, RPL37A, RPL41, RPL6, RPL7A, RPLP1,
RPS11, RPS14, RPS15, RPS18, RPS19, RPS2, RPS20, RPS23, RPS24, RPS27, RPS27A, RPS28, RPS3, RPS4X, RPS8, RPS9, S100A6, SH3BGRL3, SOX4, SPINK1, TFF3, TMSB10, TPT1, UBB, VMP1

Gene list: Small Intestine-goblet Cell
